cardiolipin biosynthesis
Homo sapiens, HumanCyc, ConsensusPathDB

Genes (4):
CRLS1 NDUFS3 PGS1 PTPMT1
